Organism: Homo sapiens
Source: DSigDB
Evidence: PubChem bioassay activity

Targets (11):
- AR (androgen receptor): AR Potency (uM) 4.83109 uM; Potency 4.8311 uM; Potency 5.4316 uM; Potency 15.8489 uM
- CYP19A1 (cytochrome P450 family 19 subfamily A member 1): Potency 3.8453 uM; Potency 4.8311 uM
- DRD2 (dopamine receptor D2)
- HSPB1 (heat shock protein family B (small) member 1): Ratio Potency (uM) 0.37234 uM; Ratio Potency (uM) 0.435398 uM
- IL1B (interleukin 1 beta)
- INS (insulin)
- KCNQ1 (potassium voltage-gated channel subfamily Q member 1)
- NFE2L2 (NFE2 like bZIP transcription factor 2): Ratio Potency (uM) 10.2313 uM; Potency 27.306 uM; Potency 42.1632 uM
- NR3C1 (nuclear receptor subfamily 3 group C member 1): Ratio Potency (uM) 1.72825 uM
- TDP1 (tyrosyl-DNA phosphodiesterase 1): Potency 4.6109 uM; Potency 6.5131 uM
- VDR (vitamin D receptor)

Compound: DAZOMET
